mitochondrial ATP transmembrane transport
Gallus gallus, Gene Ontology annotations

The process in which ATP is transported across a mitochondrial membrane, into or out of the mitochondrion.

Identifier: GO:1990544
Parent terms: is a ATP transport; is a purine-containing compound transmembrane transport; is a nucleotide transmembrane transport
Aspect: biological process
Evidence codes: IBA biological aspect of ancestor; IEA electronic annotation

Genes annotated directly (4):
- SLC25A6 (solute carrier family 25 member 6): involved in, IEA; IBA
- SLC25A4 (solute carrier family 25 member 4): involved in, IEA
- A0A8V0YYX9: involved in, IEA; IBA
- SLC25A5 (solute carrier family 25 member 5): involved in, IEA
